congenital malabsorptive diarrhea 4
Mus musculus, Alliance of Genome Resources disease annotations

A congenital diarrhea characterized by severe intestinal malabsorption and an absence of enteroendocrine cells that has material basis in mutation in the gene encoding neurogenin-3 (NEUROG3) on chromosome 10q21.3.

Identifier: DOID:0060779
Synonyms: congenital malabsorptive diarrhea 4 with diabetes mellitus and combined pituitary hormone deficiency; congenital malabsorptive diarrhea due to paucity of enteroendocrine cells; congenital malabsorptive diarrhea with diabetes mellitus and combined pituitary hormone deficiency; congenital malabsorptive diarrhoea 4; congenital malabsorptive diarrhoea due to paucity of enteroendocrine cells; DIAR4
Parent terms: is a secretory diarrhea; is a autosomal recessive disease; is a congenital diarrhea; is a Malabsorption Syndromes
Evidence codes: IEA electronic annotation

Associated genes (1):
- Neurog3 (neurogenin 3): implicated via orthology, IEA based on NEUROG3 (Hsa)
